# argininosuccinate lyase activity

Organism: Bos taurus
Source: Gene Ontology annotations
Aspect: molecular function
Evidence codes: IBA biological aspect of ancestor; IEA electronic annotation; ISS sequence or structural similarity

Catalysis of the reaction: N-(L-arginino)succinate = fumarate + L-arginine.

Genes annotated directly (1):
- ASL (argininosuccinate lyase): enables, IEA; ISS; IBA

Identifier: GO:0004056
Parent terms: is a amidine-lyase activity
